protein localization to somatodendritic compartment
Sus scrofa, Gene Ontology annotations

A process in which a protein is transported to or maintained in a location within the somatodendritic compartment.

Identifier: GO:0061938
Synonyms: somatodendritic protein localization
Parent terms: is a intracellular protein localization
Aspect: biological process
Evidence codes: IEA electronic annotation

Genes annotated directly (1):
- AP4B1 (adaptor related protein complex 4 subunit beta 1): involved in, IEA
